# Familial Hemophagocytic Lymphohistiocytosis 6

Organism: Homo sapiens
Source: Rat Genome Database disease ontology annotations
Evidence codes: IAGP association of genotype and phenotype

Genes annotated directly (1):
- RC3H1 (ring finger and CCCH-type domains 1): IAGP from ClinVar; IAGP from OMIM; IAGP from ClinVar PMID:25741868

Identifier: DOID:9004766
Synonyms: FHL6; IMDYSHI; Immune dysregulation and systemic hyperinflammation syndrome
Parent terms: is a Familial Hemophagocytic Lymphohistiocytoses
